microRNA set: WDHD1
Species: Homo sapiens
Database: miEAA, miRTarBase mature

microRNAs (2):
- hsa-miR-218-5p
- hsa-miR-26b-5p
